glutamine metabolic process (GO:0006541)
Mus musculus, miEAA, GO Annotations indirect mature

microRNAs (36):
- mmu-miR-1195
- mmu-miR-1199-5p
- mmu-miR-132-3p
- mmu-miR-133a-3p
- mmu-miR-136-5p
- mmu-miR-149-5p
- mmu-miR-15a-5p
- mmu-miR-181a-5p
- mmu-miR-1946a
- mmu-miR-1949
- mmu-miR-1a-3p
- mmu-miR-210-3p
- mmu-miR-22-3p
- mmu-miR-223-3p
- mmu-miR-298-5p
- mmu-miR-3089-5p
- mmu-miR-30e-5p
- mmu-miR-324-3p
- mmu-miR-329-3p
- mmu-miR-34b-5p
- mmu-miR-362-3p
- mmu-miR-362-5p
- mmu-miR-363-5p
- mmu-miR-466f-3p
- mmu-miR-466i-3p
- mmu-miR-467f
- mmu-miR-501-3p
- mmu-miR-511-5p
- mmu-miR-532-5p
- mmu-miR-546
- mmu-miR-665-3p
- mmu-miR-669f-3p
- mmu-miR-709
- mmu-miR-758-3p
- mmu-miR-7b-5p
- mmu-miR-876-5p
